Gene set: GOMF_SIGNALING_RECEPTOR_COMPLEX_ADAPTOR_ACTIVITY
Species: Mus musculus
Database: MSigDB 2026.2.Mm, GO molecular function
Description: signaling receptor complex adaptor activity
Exact source: GO:0030159

Members (45):
Akap12 Cd19 Cdh5 Crk Dok2 Frs2 Frs3 Gab2 Git1 Gnb1 Gnb2 Gnb3 Gnb4 Gnb5 Gngt1 Grb10 Grb2 Grip1 Homer2 Irs1 Irs2 Irs4 Lat Ldlrap1 Lrrk2
Magi2 Mapk8ip3 Nup62 Pick1 Ptpn11 Pxn Rgs14 Sh2b1 Sh2b2 Sh2b3 Sh2d3c Shank1 Shank3 Shb Shc1 Sorbs1 Spag9 Spata2 Stap1 Tradd
